DrugBank Drug Targets
Organism: Homo sapiens
Source: Harmonizome
Sets of proteins targeted by drugs by manual literature curation

MMP8 (3-FORMYL-2-HYDROXY-5-METHYL-HEXANOIC ACID HYDROXYAMIDE)
S100B (2-[(5-hex-1-yn-1-ylfuran-2-yl)carbonyl]-N-methylhydrazinecarbothioamide)
KDR (N-[5-(ETHYLSULFONYL)-2-METHOXYPHENYL]-5-[3-(2-PYRIDINYL)PHENYL]-1,3-OXAZOL-2-AMINE)
ACHE (3,8-Diamino-6-Phenyl-5-[6-[1-[2-[(1,2,3,4-Tetrahydro-9-Acridinyl)Amino]Ethyl]-1h-1,2,3-Triazol-5-Yl]Hexyl]-Phenanthridinium)
CPB1 ((2S)-2-(3-{[AMINO(IMINO)METHYL]AMINO}PHENYL)-3-[(S)-HYDROXY(3-PHENYLPROPYL)PHOSPHORYL]PROPANOIC ACID)
MMP13 (PYRIMIDINE-4,6-DICARBOXYLIC ACID BIS-(3-METHYL-BENZYLAMIDE))
RBP4 (2-[({4-[2-(trifluoromethyl)phenyl]piperidin-1-yl}carbonyl)amino]benzoic acid)
INPP5B (D-Myo-Inositol-1,4-Bisphosphate)
PLCD1 (D-Myo-Inositol-2,4,5-Trisphosphate)
PYGL (1-{2-[3-(2-Chloro-4,5-difluoro-benzoyl)-ureido]-4-fluoro-phenyl}-piperidine-4-carboxylic acid)
F10 (N-((1R,2R)-2-(5-CHLORO-1H-INDOLE-2-CARBOXAMIDO)CYCLOHEXYL)-5-METHYL-4,5,6,7-TETRAHYDROTHIAZOLO[5,4-C]PYRIDINE-2-CARBOXAMIDE)
PDE4A, PDE4B, PDE4D (4-[8-(3-nitrophenyl)-1,7-naphthyridin-6-yl]benzoic acid)
TOP2B (3'-THIO-THYMIDINE-5'-PHOSPHATE)
AMY2A (4-O-(4,6-Dideoxy-4-{[4-[(4-O-Hexopyranosylhexopyranosyl)Oxy]-5,6-Dihydroxy-3-(Hydroxymethyl)Cyclohex-2-En-1-Yl]Amino}Hexopyranosyl)Hexopyranose)
MBL2 (Alpha-L-1-Methyl-Fucose)
CHRNA10, CHRNA9 (Lobeline)
CS, ME2 (Malate Ion)
CHEK1 (5,6,7,8-TETRAHYDRO[1]BENZOTHIENO[2,3-D]PYRIMIDIN-4(3H)-ONE)
IFNAR1, IFNAR2 (omega interferon)
CA2 (N-Benzyl-4-Sulfamoyl-Benzamide)
ECHS1 (4-(N,N-Dimethylamino)Cinnamoyl-Coa)
CS (Trifluoroacetonyl Coenzyme A)
CPB1 ((2S)-2-[3-(AMINOMETHYL)PHENYL]-3-{(S)-HYDROXY[(1R)-2-METHYL-1-{[(2-PHENYLETHYL)SULFONYL]AMINO}PROPYL]PHOSPHORYL}PROPANOIC ACID)
ESR1, NCOA2 (4-[1-allyl-7-(trifluoromethyl)-1H-indazol-3-yl]benzene-1,3-diol)
MMP3 (N-Hydroxy-4-[(4-Methoxylphenyl)Sulfonyl]-2,2-Dimethyl-Hexahydro-1,4-Thiazepine-3(S)-Carboxamide)
F11 ((R)-1-(4-(4-(HYDROXYMETHYL)-1,3,2-DIOXABOROLAN-2-YL)BENZYL)GUANIDINE)
F2 (beta-phenyl-D-phenylalanyl-N-propyl-L-prolinamide)
CELA1 (METHYL(2-ACETOXY-2-(2-CARBOXY-4-AMINO-PHENYL))ACETATE)
METAP1 (5-CHLORO-6-METHYL-N-(2-PHENYLETHYL)-2-PYRIDIN-2-YLPYRIMIDIN-4-AMINE; A pyrimidylpyridine that has formula C18H17ClN4. (Chemical Entities of Biological Interest Ontology, CHEBI_47462))
ADH5 (S-Hydroxymethyl Glutathione; Conjugate base of S-(hydroxymethyl)glutathione. (Chemical Entities of Biological Interest Ontology, CHEBI_58758))
